Gene set: PMC6459169 F3
Species: Homo sapiens
Database: Enrichr library PFOCR Pathways 2023
Study: PMC6459169
Set type: genes read from a pathway figure of a published paper
Resource: https://pfocr.wikipathways.org/

Genes (9):
LTB, TRAF6, TRA, LAT, BLNK, TNF, LBP, DAO, MIP
